Cell type: Chondrocyte, Cartilage
Species: Homo sapiens
Database: CellMarker 2.0
Cell Ontology: CL:0000138
Papers: Chondrogenic potential of bone marrow- and adipose tissue-derived adult human mesenchymal stem cells. Bio-medical materials and engineering 2010 (PMID 20930322) | Suitability of porcine chondrocyte micromass culture to model osteoarthritis in vitro. Molecular pharmaceutics 2014 (PMID 24635637)
Tissue: Cartilage
Condition: normal

Marker genes (5):
- ACAN (aggrecan): reported as AGC1; experiment (PMID 20930322)
- Aggrecan: experiment (PMID 24635637)
- COL2A1 (collagen type II alpha 1 chain): experiment (PMID 20930322, 24635637)
- COMP (cartilage oligomeric matrix protein): experiment (PMID 24635637)
- SOX9 (SRY-box transcription factor 9): experiment (PMID 20930322)
